# Vitiligo

Organism: Homo sapiens
Source: Enrichr library GeDiPNet 2023
Set type: genes associated with a disease
Resource: http://gedipnet.bicnirrh.res.in/

Genes (112):
MC1R, ATAT1, LINC02356, PTPN22, IRF3, CPVL, FARP2, HLA-DRB9, IL1A, NEU1, CD44, SLC44A4, TRIM26, FLI1, HERC2, EGFL8, CXCR4, FOXD3, RNF5, HCG9, APOE, DCLRE1C, FANCA, BACH2, SFTA2,
RERE, UBE2E2, CBFA2T3, ARID5B, IRF4, POU5F1, BCL2L12, RERE-AS1, MICC, GZMB, TRIM31, NFE2L2, CCHCR1, TICAM1, PPP3CA, IL1RAPL1, TG, LPP, ZMIZ1, PPP4R3B, ATXN2, POGZ, UBASH3A, DDX39B, SMOC2,
NLRP1, FADS1, DEF8, SLA, LINC02571, C1QTNF6, CEP43, TNF, SLC29A3, LINC02570, RPGRIP1L, IKZF4, BTNL2, RNASET2, DDR1-DT, CCR6, MIR4435-2HG, SPMIP7, FAS, PPT2-EGFL8, PLCG2, IL2RA, HLA-DRB1, NEK6, CLNK,
PTPRC, SH2B3, HLA-DQA1, PIK3R1, FADS2, NOTCH4, TYR, SLC1A2, LINC01149, HLA-B, RALY, TRIM15, PPT2, LINC00243, TEF, AGPAT1, FOXP1, CD80, TSBP1-AS1, TOB2, TNFRSF11A, RAB5C, CYP21A2, PLCB3, HLA-A,
MUCL3, PPARGC1B, ACP5, STAT4, IFIH1, HCG22, DSTYK, ATP6V1G2-DDX39B, GTF2H4, TNXB, CASP7, PARP12
